# gingival fibromatosis 6

Organism: Rattus norvegicus
Source: Alliance of Genome Resources disease annotations
Evidence codes: IEA electronic annotation

A gingival fibromatosis that has material basis in heterozygous mutation in the ZNF862 gene on chromosome 7q36.

Associated genes (1):
- Zfp862 (zinc finger protein 862): implicated via orthology, IEA based on ZNF862 (Hsa)

Identifier: DOID:0070775
Synonyms: GINGF6
Parent terms: is a autosomal dominant disease; is a gingival fibromatosis
